GO term: phosphatidylinositol acyl-chain remodeling
Species: Schizosaccharomyces pombe
Database: Gene Ontology annotations
Description: Remodeling the acyl chains of phosphatidylinositol, through sequential deacylation and re-acylation reactions, to generate phosphatidylinositol containing different types of fatty acid acyl chains.
Identifier: GO:0036149
Synonyms: phosphatidylinositol acyl-chain remodelling
Parent terms: is a phosphatidylinositol metabolic process
Aspect: biological process
Evidence codes: IBA biological aspect of ancestor

Genes annotated directly (1):
- mlg1 (1-acylglycerol-3-phosphate acyltransferase): involved in, IBA
